Organism: Mus musculus
Source: miEAA, NPInter mature

microRNAs (12):
mmu-miR-2136, mmu-miR-455-3p, mmu-miR-124-3p, mmu-miR-467e-3p, mmu-miR-1839-3p, mmu-miR-148a-3p, mmu-miR-467h, mmu-miR-431-3p, mmu-miR-1952, mmu-miR-327, mmu-miR-201-5p, mmu-miR-1958

microRNA set: Larp1
